Organism: Xenopus laevis
Source: Gene Ontology annotations
Aspect: molecular function
Evidence codes: IEA electronic annotation

Genes annotated directly (1):
- galt.S (galactose-1-phosphate uridylyltransferase S homeolog): enables, IEA

GO term: UDP-glucose:hexose-1-phosphate uridylyltransferase activity
Catalysis of the reaction: alpha-D-galactose 1-phosphate + UDP-D-glucose = alpha-D-glucose 1-phosphate + UDP-D-galactose.
Identifier: GO:0008108
Parent terms: is a uridylyltransferase activity
